Organism: Homo sapiens
Source: DisGeNET, all sources
Class: Disease or Syndrome

Score 0.3 or more (2):
- CR2 (complement C3d receptor 2)
- C2 (complement C2)

Score 0.1 to 0.3 (15):
CD40LG, DNMT1, FCGR2B, IFNA1, IFNA13, IL2, IL6, IL10, IL17A, IRF5, TRIM21, TNF, TLR7, TLR9, IL21

Score below 0.1, mostly text-mined (541):
CD70, TNFSF13B, TREX1, ESR1, MTOR, IFNG, ITGAM, RO60, TLR5, BTK, IL1B, BLK, CD28, CTLA4, FLI1, HLA-DRB1, MAPK1, CCL2, TRBV20OR9-2, TP53BP1, IL22, FOXP3, CRP, ACE, EPHB2,
EZH2, FCGR3A, ITGAL, PRL, RAB4A, SPP1, ICOS, RNPC3, IFIH1, C1QA, C3, CALR, CD44, FCGR3B, IL2RA, IL4, KIR3DL2, MBL2, MECP2, PBX1, STAT4, TLR4, AIM2, BTG3, PTPN22,
APOH, BCL2, BCR, CAMK4, CASP1, CREM, CYBB, DECR1, EGFR, F3, F5, FCGR2A, FLII, GEM, CBLIF, HMGB1, HRES1, IFI16, IFN1@, IGHG3, IL3RA, IL18, IRAK1, IRF7, ISG20,
ITGB2, KIR3DL1, RFX1, CXCL12, STAT1, STAT3, VEGFA, HDAC6, F11R, TLR8, BANK1, MYDGF, MAVS, MIR146A, MIR21, ACTB, ADAM10, ANXA6, FAS, FASLG, AR, ARR3, TNFRSF17, PRDM1, CXCR5,
CAMP, CASR, CD19, MS4A1, CD38, CD40, CD69, CD72, CDR1, CTNNB1, CXADR, ETS1, XRCC6, GATA3, HSPA4, IFNAR1, IL1A, IL1RN, CXCL10, KIR2DS1, LEP, LGALS3, LGALS9, SH2D1A, MMP9,
MTHFR, MYD88, NCF2, NOS3, P2RX7, PC, PDCD1, PPARD, PTPA, PRKAR1A, PRKCB, REN, RPS19, SLAMF1, SPG7, SSB, TGFB1, TGFB3, TLR2, TRPM2, TNFSF4, VCAM1, CXCR4, APOL1, TNFSF13,
TNFSF12, MBD2, HDAC9, NR1I3, TRIM13, CXCL13, SIRT1, PADI4, CD274, IL21R, IRAK4, IL23A, IL17D, TREM1, KRT20, IGAN1, VSIR, SRCIN1, FAM167A, UBASH3B, SLAMF6, RBM45, EMB, IL27, NEAT1,
STING1, SLEB4, MIR125A, MIR148A, MIR155, MIR31, TNFSF12-TNFSF13, CXADRP1, MIR663A, NAT2, ABCA1, ACR, ACP5, ADD2, PARP1, AGER, AKT1, ABCD1, ANXA2, APOE, KLK3, SERPINC1, ATF3, BCHE, BGN,
BST2, TSPO, C1QC, C1R, C4B, CAST, CASP6, CASP8, CASP9, CAT, RUNX1T1, CBL, CD1D, CD2, CD247, CD8B, CD14, CD80, CD36, ENTPD1, CD48, CDK1, CDH13, CDKN1A, CD52,
AKR1C4, CHRM3, CCR5, COX8A, CPD, CREBBP, CRH, CRK, MAPK14, CSF1, CSF3R, CTBP2, CX3CR1, CYP1A1, CYP2B6, CYP2D6, DLAT, DNASE1, DNMT3A, DNMT3B, ARID3A, ATN1, TSC22D3, DUSP4, E2F1,
EFNA2, EGR2, EIF4EBP1, ELF1, EPHX2, EPO, ERBB2, ERN1, F2, F10, F12, FCER1G, FCN2, FOS, FOSB, IFI6, GFI1, GPI, CXCR3, GPER1, GRN, GRIN2A, GSTP1, H1-0, CFH,
CFHR1, HGF, HIF1A, HLA-C, HLA-DQA1, HLA-H, HMGN2, HNRNPC, HSPA5, HSPG2, ICAM1, IFI27, IFNAR2, IFNB1, IFNR, IL5, IL9, IL15, IL16, TNFRSF9, IRF6, ITGAE, ITGAX, JUN, JUNB,
JUND, KIF5A, KIR2DL4, LAG3, LBR, LCN2, LCT, LDLR, LY6E, CD180, MCL1, CD46, MFGE8, CIITA, AFF1, MMP2, MMP11, MNAT1, MPL, MPO, MRC1, MSH5, MT-CO1, NUCLEOLIN, NEDD9,
NF1, NFKB1, NHS, NOTCH1, PNP, NT5E, OCA2, PCNA, PDE7A, PDE8A, PF4, PGK1, SERPINA1, PIK3CA, PIK3CB, PIK3CD, PIK3CG, PON1, PPARG, PRKCA, PRKCD, MAP2K1, PROC, MASP1, PSMD9,
PTGS1, PTGS2, PTPN6, PTPN11, PTPRC, PTX3, RELA, RELB, TRIM27, RPA1, RPL17, RPS6, S100B, SERPINB3, CCL3L1, CCL14, CX3CL1, SDC2, SELP, SRSF1, SH3BP2, SLC4A1, SIGLEC1, SNCA, SNRNP70,
SNRPA, SNRPB, SRI, SUV39H1, SYK, SYT1, ADAM17, ZEB1, TG, THAS, TIMP3, TNFAIP3, TNFRSF1B, TPO, HSP90B1, TRAF2, TRAF6, TRPC6, TYK2, UMOD, VDR, EZR, VIM, VIP, VWF,
AIMP2, TAM, H4C9, H4C1, H4C4, H4C6, H4C12, H4C11, H4C3, H4C8, H4C2, H4C5, H4C13, H4C14, TAGLN2, NR0B2, OASL, BECN1, DGAT1, MBTPS1, TNFSF9, IER3, FCGR2C, ATG12, XPR1,
GRAP2, EIF2AK3, ATG5, ROCK2, MACROH2A1, KLK4, SPATA2, TNFSF15, HNRNPDL, PSME3, MAEA, TNIP1, TRIM38, ZNRD2, ANP32B, PROCR, AHSA1, SH2B2, DCTN6, C1QL1, LILRB4, LILRA3, CORO1A, PADI2, SYNPO,
KLRK1, PLA2R1, ATF6, DKK1, ZNF423, KDM6B, NBEAL2, BRD4, TNFRSF13B, RNF19A, POLDIP2, PHGDH, PDCD4, TBX21, ERVW-1, DUOX2, TMED7, NT5C3A, CD244, DUOX1, RIPK4, LARP6, CHST12, APOM, IFNK,
SPHK2, BDH2, SLC12A9, ABHD6, SCYL1, MRTFA, PHRF1, HAMP, HIVEP3, RFH1, BACH2, ERVK-6, GORASP1, IL25, WNK1, NAA16, VTCN1, CD276, SLC38A1, LBH, ELOF1, IL33, DNER, ORMDL3, PRRT2,
IL17F, NLRP3, CGAS, CTHRC1, LRRK2, H4C16, H3C14, DOCK11, IL34, IL23R, BTLA, CENPV, TIGIT, SGMS1, IFNL3, RSPO1, H3C15, TICAM2, VGLL3, LBX1-AS1, MIR142, MIR145, MIR150, MIR224, MIR23B,
MIR29B1, MIR29B2, MIR17HG, WG, H4C15, H3C13, MIR633, SIGLEC14, H3C9P, TMED7-TICAM2, RPL17-C18orf32, KLRC4-KLRK1, ERVK-20, ERVW-4, LOC102723971, H3P23

Disease: Lupus Erythematosus
UMLS: C0409974
